abdominal segment 4
Drosophila melanogaster, Alliance of Genome Resources curated wild-type expression

Fourth most anterior segment of the abdomen.

Identifier: FBbt:00000025
Parent terms: is a anterior abdominal segment
Child terms with annotated genes: embryonic abdominal segment 4 (3); larval abdominal segment 4 (1); abdominal segment 4 anterior compartment (1)

Genes expressed here (2):
- nub (nubbin): (embryonic stage 13, RNA in situ) PMID:1685891; (embryonic stage 12, RNA in situ) PMID:1685891
- pdm2 (POU domain protein 2): (embryonic stage 12, RNA in situ) PMID:1685891; (embryonic stage 13, RNA in situ) PMID:1685891

Further genes annotated to more specific terms (5):
Dh44, eve, mir-iab-4, T48, Ubx
